ILshDL
Caenorhabditis elegans, Alliance of Genome Resources curated wild-type expression

Inner labial sheath

Identifier: WBbt:0004533
Parent terms: is a IL sheath cell; part of IL sensillum dorsal left; part of anterior ganglion (post)

Genes expressed here (3):
- inx-13 (Innexin): (Nematoda Life Stage, in situ reporter) PMID:19621339
- nhr-67 (Nuclear hormone receptor family member nhr-67): (Nematoda Life Stage, in situ reporter) PMID:19641012
- ptr-10 (SSD domain-containing protein): (Nematoda Life Stage, in situ reporter) PMID:18508862
